Organism: Homo sapiens
Source: DisGeNET, curated associations
Class: Neoplastic Process

Associated genes (12):
- IKZF1 (IKAROS family zinc finger 1): score 0.42; CTD; 1 papers
- GATA3 (GATA binding protein 3): score 0.40; CTD; 1 papers
- TCF3 (transcription factor 3): score 0.37; CTD; 1 papers
- RUNX1 (RUNX family transcription factor 1): score 0.36; CTD; 2 papers
- ETV6 (ETS variant transcription factor 6): score 0.33; CTD; 3 papers
- PAX5 (paired box 5): score 0.33; CTD; 2 papers
- CCN2 (cellular communication network factor 2): score 0.31; CTD; 1 papers
- STAT3 (signal transducer and activator of transcription 3): score 0.30; CTD; 1 papers
- MGA (MAX dimerization protein MGA): score 0.30; CTD; 1 papers
- ATF7IP (activating transcription factor 7 interacting protein): score 0.30; CTD; 1 papers
- CRLF2 (cytokine receptor like factor 2): score 0.30; CTD; 1 papers
- DUX4 (double homeobox 4): score 0.30; CTD; 1 papers

Disease: Precursor B-Cell Lymphoblastic Leukemia-Lymphoma
UMLS: C0023485
